Organism: Homo sapiens
Source: miEAA, NPInter mature

microRNAs (1):
- hsa-miR-1298-5p

microRNA set: NONHSAG009185
